# cyanocobalamin reductase (cyanide-eliminating) (NADP+) activity

Organism: Bos taurus
Source: Gene Ontology annotations
Aspect: molecular function
Evidence codes: IBA biological aspect of ancestor; IEA electronic annotation; ISS sequence or structural similarity

Catalysis of the reaction: cob(I)alamin + hydrogen cyanide + NADP+ = cyanocob(III)alamin + H+ + NADPH.

Genes annotated directly (1):
- MMACHC (metabolism of cobalamin associated C): enables, IEA; ISS; IBA

Identifier: GO:0033787
Parent terms: is a oxidoreductase activity, acting on metal ions, NAD or NADP as acceptor
